Organism: Sus scrofa
Source: Gene Ontology annotations
Aspect: cellular component
Evidence codes: IBA biological aspect of ancestor; IEA electronic annotation

Genes annotated directly (2):
- NEK10: part of, IBA
- MAP3K5: part of, IEA

Further genes annotated to more specific terms (124):
A0A286ZHX0, A0A287ANG8, A0A287B846, A0A8W4FNH2, ACVR1B, ACVR1C, ACVR2A, ACVR2B, AKAP14, AMH, AMHR2, ATG101, ATG13, BCCIP, CAB39, CCNA1, CCNA2, CCNB3, CCND1, CCND2, CCND3, CCNE1, CCNE2, CCNF, CCNG2,
CCNH, CCNI, CCNJL, CCNK, CCNL1, CCNL2, CCNO, CCNP, CCNQ, CCNT1, CCNT2, CDC7, CDK1, CDK12, CDK13, CDK15, CDK16, CDK17, CDK18, CDK19, CDK2, CDK3, CDK4, CDK5R1, CDK5R2,
CDK6, CDK7, CDK8, CDKN1A, CDKN2D, CHUK, CKS1B, CKS2, CNPPD1, CSNK2A1, DAPK1, DBF4, DBF4B, ERC1, ERCC3, F1RJV0, GTF2H1, GTF2H2C, GTF2H3, GTF2H4, GTF2H5, IFIT5, IKBKB, IKBKG, INSRR,
KRAS, LAS1L, LOC106504268, LOC110259300, LY6G5B, MED12, MED13, MNAT1, PARD3, PARD6A, PHKA1, PHKA2, PHKB, PHKG1, PHKG2, PRKAA1, PRKAA2, PRKAB2, PRKACA, PRKACB, PRKAG1, PRKAG3, PRKAR1A, PRKAR1B, PRKAR2A,
PRKAR2B, PRKCI, PRKDC, RAF1, RB1, RB1CC1, SESN2, SMCR8, SMG1, SNW1, STK11, STRADA, STRADB, TAB2, TAB3, TBC1D5, TGFBR1, TGFBR2, TRIM40, ULK1, UVRAG, XRCC5, XRCC6, ZBTB7A

GO term: protein kinase complex
A protein complex which is capable of protein kinase activity.
Identifier: GO:1902911
Parent terms: is a transferase complex, transferring phosphorus-containing groups
Child terms with annotated genes: insulin receptor complex (1); nucleotide-activated protein kinase complex (8); Las1 complex (1); serine/threonine protein kinase complex (117)
